TMEM45A (Homo sapiens): relations recorded in curated interaction databases

TMEM45A interacts with APOA2 (IntAct/BioGRID) [PMID 32296183]; C4orf3 (IntAct/BioGRID) [PMID 32296183]; CILK1 (BioGRID) [PMID 33961781]; ERMP1 (IntAct/BioGRID) [PMID 32296183]; GJA8 (IntAct/BioGRID) [PMID 32296183]; IGFBP5 (IntAct/BioGRID) [PMID 32296183]; KCTD17 (BioGRID) [PMID 33961781]; KCTD2 (BioGRID) [PMID 33961781]; KCTD5 (BioGRID) [PMID 33961781]; MYH1 (BioGRID) [PMID 33961781]; PLN (IntAct/BioGRID) [PMID 32296183]; RBM6 (BioGRID) [PMID 33961781]; SNX27 (BioGRID) [PMID 34315543]; SSMEM1 (IntAct/BioGRID) [PMID 32296183]; TMEM19 (IntAct/BioGRID) [PMID 32296183]; TRARG1 (BioGRID) [PMID 32296183]; WNT5A (BioGRID) [PMID 33961781].